Organism: Homo sapiens
Source: Harmonizome dataset Reactome Pathways
Set type: pathway
Association: protein-pathway associations from curated pathways
Measurement: association by literature curation

Genes (181):
ABCA1, ABCB4, ACACA, ACACB, ACADL, ACADM, ACADS, ACADVL, ACAT1, ACLY, ACOX1, ACSL1, ACSL3, ACSL4, ACSL5, ACSL6, AGPAT1, AGPAT2, AGPAT3, AGPAT4, AGPAT5, AGT, ALAS1, ANGPTL4, ANKRD1,
APOA1, APOA2, APOA5, BDH1, BMAL1, CARM1, CCN2, CCNC, CD36, CDK19, CDK8, CHD9, CLOCK, CPT1A, CPT1B, CPT2, CREBBP, CYP1A1, CYP4A11, CYP7A1, DECR1, DGAT1, DGAT2, ECHS1, ECI1,
ELOVL1, ELOVL2, ELOVL3, ELOVL4, ELOVL5, ELOVL6, ELOVL7, EP300, ESRRA, FABP1, FADS1, FASN, FDFT1, FHL2, G0S2, GK, GK2, GK3, GLIPR1, GPAM, GPAT2, GPAT3, GPAT4, GPD1, GPD1L,
GPD2, GRHL1, HADH, HADHA, HADHB, HDAC3, HELZ2, HMGCL, HMGCR, HMGCS1, HMGCS2, HSD17B12, HSD17B3, LCLAT1, LPCAT1, LPCAT4, LPIN1, LPIN2, LPIN3, MCEE, ME1, MED1, MED10, MED11, MED12,
MED13, MED13L, MED14, MED15, MED16, MED17, MED18, MED19, MED20, MED21, MED22, MED23, MED24, MED25, MED26, MED27, MED29, MED30, MED31, MED4, MED6, MED7, MED8, MED9, MMAA,
MMUT, NCOA1, NCOA2, NCOA3, NCOA6, NCOR1, NCOR2, NFYA, NFYB, NFYC, NPAS2, NR1D1, NR1H4, NRF1, OXCT1, PCCA, PCCB, PEX11A, PLIN2, PPARA, PPARD, PPARG, PPARGC1A, PPARGC1B, PRKAA2,
PRKAB2, PRKAG2, RGL1, RORA, RXRA, SIN3A, SIN3B, SLC25A1, SLC25A20, SLC27A1, SMARCD3, SP1, SREBF1, SREBF2, SULT2A1, TBL1X, TBL1XR1, TEAD1, TEAD2, TEAD3, TEAD4, TECR, TECRL, TGS1, TIAM2,
TNFRSF21, TRIB3, TXNRD1, UGT1A9, WWTR1, YAP1

Gene set: Fatty acid, triacylglycerol, and ketone body metabolism
Link: http://www.reactome.org/PathwayBrowser/#/R-HSA-535734
